Organism: Mus musculus
Source: miEAA, miRTarBase mature

microRNAs (7):
mmu-miR-185-5p, mmu-miR-3473a, mmu-miR-466d-5p, mmu-miR-466i-5p, mmu-miR-466k, mmu-miR-466l-5p, mmu-miR-882

microRNA set: Hoxc8
